microRNA set: UNC5A
Species: Homo sapiens
Database: miEAA, miRTarBase mature

microRNAs (1):
hsa-miR-320a-3p
